Organism: Rattus norvegicus
Source: MSigDB C2, Enrichment Map gene sets
Note: members projected from human orthologs

Genes (5):
Gstp1 Abcc1 Abcb1a Abcb4 Abcc3

Pathway: BIOCARTA_MRP_PATHWAY
